Antigen-presenting cells (APC), Muscle
Mus musculus, singleCellBase

Papers: Temporal Dynamics and Heterogeneity of Cell Populations during Skeletal Muscle Regeneration
Tissue: Muscle

Markers, PMID 32248062 (1):
Ccr7
